# POU4F2 (POU class 4 homeobox 2)

Organism: Homo sapiens
Source: ChEA3 tissue library, muscle
Content: genes co-expressed with the factor in samples of this tissue

Co-expressed genes (300):
CCNI2 VSX2 AC006509.7 RP11-179A10.2 HTATSF1P1 EYA1 RPS20P2 RPS20P35 RAX RP11-290O12.1 RP11-24B13.2 SOX2 RP11-390K5.1 SPATA4 AC016700.6 BEX1 Z97634.3 SCYL3 RPS23P8 SLC60A2P1 RPS6P7 CH507-152C13.3 DCD RPL39P3 SPATA17
RIT1 CRB1 PLD5 DAPL1 UBXN6 GARIN2 RP11-761N21.2 MTND6P10 RPL41P2 RP11-113I24.1 AC005255.3 RP11-344L13.1 RP11-1217F2.18 RP11-484L7.1 MMAB ZNF333 PLSCR5 RP11-694O4.1 RP11-328L11.1 MYADML RP11-358L22.2 ATOH7 RP5-994D16.11 PAX6 RP11-154D6.2
CRABP1 RGS12 RP1-190J20.2 PCDHA1 MTND6P13 RBM22P2 SHH MSR1 CTD-2224J9.4 RP6-166C19.22 RGS16 MTND1P23 NF1P3 BEX3 TYR ZNF688 MIXL1 RP11-1217F2.17 TBR1 AP000619.5 RP11-354K4.1 RP13-93L13.2 MTND2P6 RHD HNRNPDP2
B3GAT2 HNRNPA1P40 MC4R LYPD4 RP11-567B20.2 FGF19 RP5-928E24.4 ARHGEF26 AC073055.2 RP11-404E12.1 LCMT2 AC026271.5 RP11-185J20.2 RP11-331O9.2 AMER3 GCNT4 RPS29P24 MTND2P7 RP11-563H6.1 EXPH5 PPM1K SRGAP1 CAPN12 RP11-483E23.3 CTD-2272G21.1
BCL11A KATNBL1P1 NANOGNBP1 RP3-468B3.4 GALP RP11-628J14.1 CMB9-22P13.1 TAGLN3 ANKRD13D LRRC4C BLOC1S3 CTC-575D19.1 HDHD3 APOBEC3D GPM6A VN1R17P HES5 RFC3P1 RPSAP48 STPG1 ZNF397 CCDC74BP1 RP4-724P12.2 NEUROD1 GAP43
PRRG3 PCDHA5 OR4U1P MT-CYB LHX2 MAGEA3 STK31 PAQR8 FEZF1 NEUROG1 OTX2 AGGF1P5 OR5A1 ZNF738 RP11-617J18.1 AC005752.10 MLLT3 AC012497.2 PDE6D RP11-298E10.1 RPS27P18 OPRPN GAGE12H RP11-107P7.2 TRIM77BP
RP3-416J7.1 AP000568.2 GJD2 SPRR1B SDC3 MAGEA12 SLC3A1 KLHL7 CSAG1 SLC26A4 RAB28P1 LIPH OR4K6P RP11-35D5.4 CTD-2521M24.4 SPINT2 LTB4R2 RP11-649E7.8 IFITM3 OR5T3 PTAFR CNNM2 LARP7P1 TMEM253 RP11-123C21.2
RP3-499B10.3 OR4K12P FABP5P4 RP11-691N7.6 NKAIN3 OR8V1P OR6C74 OR4K15 BEX4 RPL13AP5 SLC5A2 FZD3 VN1R36P ZNF280B RP11-324H7.1 H3-3A MARCKSL1P2 ZNF286B OR4F5 RP11-101B14.1 FABP7 MTCO3P4 PAX5 OR8A3P RAPGEF4
APOOP1 OTX1 LLPHP1 CRYBA1 AC112719.1 PURG NOX1 CRYBB1 OR5W1P HS3ST1 STK33P1 PCDHB1 TTR MND1 OR7E28P MYCN RD3L RP11-93O17.2 OR6C3 RPL35P5 OR6K5P YWHAZP8 PCP4 CEP41 AL031601.5
RP11-1113C11.2 DCT BTN3A2 NEUROD2 TAAR9 AC005178.1 MTND5P9 NEFHP1 OLIG3 OR7E14P COMMD4 ELL2P3 ZNHIT1 RP4-614C10.4 CELF4 RP11-955H22.4 CDC42SE2 USP51 RP11-483E23.9 TMSB15A MTND6P8 RP11-814M22.2 PPP2R2B NR2E1 DRC11
RP11-1267H10.3 OR4A44P RP11-115A15.4 RP11-461G12.2 MPZL3 OR7E41P AP000949.1 CTD-2062F14.2 OR4A3P RP11-1396O13.15 CNOT10 RP11-390C19.1 PCLAF VN1R31P CSAG3 STMN1 TUBBP11 MTND6P25 RP11-325M4.2 OR8B2 MAGEA2 CBX4 RP11-478B9.2 SPATA8 HSPE1P4
TNP2 MTND2P22 SEC11C STXBP3 ATP6V1B1 SIX3 RP11-408E5.4 GTF2IP13 CTD-2014N11.3 KRTAP21-3 EFNA5 TCEAL5 CMAS FANCF GPR143 AC010655.1 KNCN CTC-479C5.12 IGHVII-65-1 GP1BB OR5BN1P IGLJ5 SOX3 OR4K1 RIC8B
